autosomal recessive congenital indifference to pain
Drosophila melanogaster, Alliance of Genome Resources disease annotations

A neuropathy characterized by complete absence of pain perception with no impairment of other sensory, motor, or autonomic modalities that has material basis in homozygous or compound heterozygous loss-of-function mutation in the SCN9A gene on chromosome 2q24. Hyposmia or anosmia is also common.

Identifier: DOID:0070688
Synonyms: asymbolia for pain; CHANNELOPATHY-ASSOCIATED CONGENITAL INSENSITIVITY TO PAIN, AUTOSOMAL RECESSIVE; CIP; Congenital Analgesia, Autosomal Recessive; congenital indifference to pain, autosomal recessive
Parent terms: is a autosomal recessive disease; is a neuropathy; is a Channelopathies; is a Congenital Pain Insensitivity
Evidence codes: IEA electronic annotation

Associated genes (1):
- para (paralytic): implicated via orthology, IEA based on SCN9A (Hsa)
